Organism: Schizosaccharomyces pombe
Source: PomBase single-locus phenotype annotations

Genes whose perturbation gives this phenotype (8):
- anc1 (ATP:ADP antiporter Anc1): anc1delta (deletion, cell growth assay) PMID:10082789
- coq8 (protein kinase COQ8): coq8delta (deletion, cell growth assay) PMID:27005325
- fxn1 (frataxin): fxn1+ (wild_type, Overexpression, cell growth assay) PMID:24997422
- pgr1 (glutathione reductase Pgr1;glutathione-disulfide reductase Pgr1): pgr1delta (deletion, cell growth assay) PMID:28640807
- sod1 (superoxide dismutase Sod1): sod1delta (deletion, cell growth assay) PMID:27005325
- tpx1 (thioredoxin peroxidase Tpx1): tpx1delta (deletion, cell growth assay) PMID:24521463
- trx1 (thioredoxin Trx1): trx1delta (deletion, cell growth assay) PMID:27005325
- trx2 (thioredoxin Trx2): trx2delta (deletion, cell growth assay) PMID:27005325

Phenotype: decreased anaerobic cell population growth
A vegetative cell population growth phenotype in which cell growth is decreased relative to normal under anaerobic conditions.
Identifier: FYPO:0003238
Synonyms: decreased anaerobic vegetative cell population growth; reduced anaerobic cell population growth
Parent terms: is a decreased vegetative cell population growth
